dihydroorotate dehydrogenase activity
Candida tropicalis MYA-3404, Gene Ontology annotations

Catalysis of the reaction: (S)-dihydroorotate + A = AH(2) + orotate.

Identifier: GO:0004152
Parent terms: is a oxidoreductase activity, acting on the CH-CH group of donors
Aspect: molecular function
Evidence codes: IEA electronic annotation

Genes annotated directly (1):
- URA1 (dihydroorotate dehydrogenase): enables, IEA
